TG(14:1(9Z)/20:1(11Z)/24:1(15Z))
Homo sapiens, Harmonizome dataset HMDB Metabolites of Enzymes

Link: http://www.hmdb.ca/metabolites/HMDB47984
Set type: metabolite
Association: protein-metabolite associations by manual literature curation
Measurement: association by literature curation

Genes (34):
CEL, CPT1A, MOGAT1, CPT1B, APOA1, APOA4, MOGAT2, LIPC, CPT2, PNPLA3, CETP, MGLL, PLB1, LIPF, LIPA, DGAT2, APOB, LIPE, APOC3, CD36, PNLIP, APOE, CES1, SLC27A1, PNPLA4,
DGAT1, PNLIPRP2, P4HB, MTTP, APOA5, MOGAT3, PNLIPRP1, LPL, LIPG
